L-serine O-acetyltransferase activity
Candidozyma auris, Gene Ontology annotations

Catalysis of the reaction: L-serine + acetyl-CoA = O-acetyl-L-serine + CoA.

Identifier: GO:0009001
Parent terms: is a serine O-acyltransferase activity; is a O-acetyltransferase activity; is a amino acid acyltransferase activity
Aspect: molecular function
Evidence codes: IEA electronic annotation

Genes annotated directly (1):
- B9J08_001578: enables, IEA
